# Hereditary amyloidosis

Organism: Homo sapiens
Source: Enrichr library Rare Diseases AutoRIF ARCHS4 Predictions
Set type: genes associated with a disease
Resource: https://amp.pharm.mssm.edu/geneshot/

Genes (200):
A1CF ABCD1 ABCG8 ACAA1 ACP2 ACSL1 ACSM5 ADH6 AGT AGXT ALB ALDH2 ALDH4A1 AMBP AMPD3 ANG ANGPTL3 ANXA11 APOA5 APOC1 APOC3 APOC4-APOC2 APOH ARAP1 ARG1
ARHGEF10L ARHGEF11 ASGR2 ASL BCL3 C1QA C1QC C1RL C1S C2 C3 C3P1 C4A C4B C4BPA C6 C8A C8B C9 CD4 CD68 CEBPB CES1 CFB CFHR2
CFHR5 CHMP4B CPB2 CREG1 CTDSP1 CTSA CTSB CTSD CTSZ CXCL16 CYP27A1 CYP2C8 CYP2C9 CYP2E1 DPYS EHD1 EMILIN2 EPHX1 F11 F2 F5 F7 F9 FCGRT FGA
FGB FGG FGL1 FTCD FURIN G6PC1 GAA GAK GJB1 GLYCTK GPR84 GRINA GRN H6PD HAO1 HGD HNF4A HNMT HP HPN HPR HPX HSD17B6 IFNGR2 IL13RA1
ISY1-RAB43 ITIH1 ITIH2 ITIH3 ITIH4 KNG1 LAMP1 LILRB4 LRG1 LRP10 MAN2B1 MAPKAPK2 MAT1A MBL2 MGAT1 MINK1 MOGS MST1 MTND4P20 MVP NAGLU NINJ1 NR1H4 NR1I2 NUCB1
OGFR ORM1 ORM2 OSCAR OSGIN1 PAH PC PCK2 PFKFB3 PILRA PLAUR PLEKHM2 PLEKHO2 PLG POR PPARD PROC PRODH2 PSAP PXDC1 RAB5C RNF19B RP5-966M1.6 RRBP1 RXRA
SAA4 SBNO2 SDF4 SDS SEC16B SELENOP SERPINA1 SERPINA4 SERPINC1 SERPIND1 SERPINF2 SIGLEC1 SIRPA SLC15A3 SLC22A1 SLC22A7 SLC25A47 SLC2A2 SLC38A10 SLC38A3 SLC66A2 SLCO2B1 SPHK1 SPSB1 SQOR
SRC TDO2 TF TGOLN2 TICAM1 TJP2 TMBIM1 TMEM127 TMEM63B TMT1A TNFAIP2 TNFRSF1A TNFRSF1B TNIP1 TNS3 TOM1 TPCN1 TPP1 TYMP UGT1A4 UGT2B10 UGT2B7 UNC93B1 VTN ZC3H12A
